Persephonella marina EX-H1: curated Gene Ontology annotations
Source: UniProt-GOA
Evidence codes: EXP inferred from experiment; IDA direct assay

cobalt ion binding (molecular function, GO:0050897)
- gpgP (Glucosyl-3-phosphoglycerate/mannosyl-3-phosphoglycerate phosphatase): enables, IDA PMID:17189358

magnesium ion binding (molecular function, GO:0000287)
- gpgP: enables, IDA PMID:17189358

mannosyl-3-phosphoglycerate phosphatase activity (molecular function, GO:0050531)
- gpgP: enables, EXP PMID:17189358

phosphatase activity (molecular function, GO:0016791)
- gpgP: enables, IDA PMID:17189358
